Organism: Homo sapiens
Source: miEAA, miRTarBase mature

microRNAs (8):
hsa-miR-124-3p, hsa-miR-16-5p, hsa-miR-20a-5p, hsa-miR-3176, hsa-miR-423-3p, hsa-miR-92a-3p, hsa-miR-93-5p, hsa-miR-98-5p

microRNA set: PPAN
